GO term: follicle-stimulating hormone receptor activity
Species: Canis lupus familiaris
Database: Gene Ontology annotations
Description: Combining with follicle-stimulating hormone to initiate a change in cell activity.
Identifier: GO:0004963
Synonyms: follicle stimulating hormone receptor activity; FSH receptor activity
Parent terms: is a protein-hormone receptor activity
Aspect: molecular function
Evidence codes: IEA electronic annotation

Genes annotated directly (1):
- FSHR (follicle stimulating hormone receptor): enables, IEA
